ACCS
Homo sapiens, miEAA, NPInter mature

microRNAs (38):
- hsa-miR-20b-3p
- hsa-miR-542-3p
- hsa-miR-302b-3p
- hsa-miR-520b-3p
- hsa-miR-372-3p
- hsa-miR-302a-3p
- hsa-miR-28-3p
- hsa-miR-520c-3p
- hsa-miR-409-3p
- hsa-miR-519d-3p
- hsa-miR-449b-3p
- hsa-miR-520a-3p
- hsa-miR-3140-3p
- hsa-miR-4327
- hsa-miR-708-3p
- hsa-miR-106b-3p
- hsa-miR-15a-3p
- hsa-miR-520e-3p
- hsa-miR-1294
- hsa-miR-520f-3p
- hsa-miR-93-3p
- hsa-miR-20a-3p
- hsa-miR-520d-3p
- hsa-miR-3149
- hsa-miR-526b-3p
- hsa-miR-302c-3p
- hsa-miR-3139
- hsa-miR-302e
- hsa-miR-3182
- hsa-miR-21-3p
- hsa-miR-1265
- hsa-miR-17-3p
- hsa-miR-586
- hsa-miR-508-3p
- hsa-miR-106a-3p
- hsa-miR-302d-3p
- hsa-miR-373-3p
- hsa-miR-2278
